Relations of Homo sapiens POLI in curated interaction databases, through Pathway Commons

POLI interacts with APEX1 (BioGRID) [PMID 28986522]; APP (BioGRID) [PMID 21832049]; CALCOCO2 (IntAct/BioGRID/HPRD) [PMID 16189514]; CHMP4B (BioGRID) [PMID 31586073]; DAZAP2 (IntAct/BioGRID/HPRD) [PMID 16189514, 19060904]; DVL2 (IntAct/BioGRID/HPRD) [PMID 16189514, 31515488]; ENTREP1 (IntAct) [PMID 34927784]; EP300 (BioGRID) [PMID 30886224]; HOMER3 (IntAct/BioGRID) [PMID 32296183]; KAT5 (IntAct) [PMID 32814053]; LMO3 (IntAct) [PMID 32814053]; MFHAS1 (IntAct/BioGRID) [PMID 29513927]; MTNR1B (IntAct/BioGRID) [PMID 26514267]; NEDD8 (IntAct/BioGRID) [PMID 30659753]; PCNA (BioGRID/HPRD) [PMID 11724965, 15342632, 16763556, 18931444, 23248005, 26903512 and 2 more]; POLH (BioGRID/HPRD) [PMID 12426396, 12606586, 23248005]; PRKCA (IntAct) [PMID 32814053]; REV1 (BIND/BioGRID/HPRD) [PMID 15189446, 19170759, 30886224]; RIGI (BioGRID) [PMID 32513696]; RNF11 (IntAct/BioGRID/HPRD) [PMID 15231748]; RPS27A (HPRD) [PMID 16763556]; SETDB1 (IntAct) [PMID 32814053]; TMEM239 (IntAct/BioGRID) [PMID 25416956]; TP53 (BioGRID) [PMID 27407148, 33166398, 34165573, 34645785]; TRAF6 (IntAct/BioGRID) [PMID 25416956].
POLI interacts with TRIM23 (IntAct/BioGRID) [PMID 19060904]; TRIM39 (IntAct/BioGRID) [PMID 21516116, 25416956]; UBA1 (IntAct) [PMID 25260751]; UBA52 (HPRD) [PMID 16763556]; UBB (BioGRID/HPRD) [PMID 16763556]; UBC (IntAct/BioGRID/HPRD) [PMID 16763556, 20159559, 23248005, 30659753, 31699778]; UBE2N (IntAct) [PMID 25260751]; UBE2V1 (IntAct) [PMID 25260751]; USP7 (BioGRID) [PMID 33279577]; XRCC1 (IntAct/BioGRID) [PMID 18923427]; YWHAG (IntAct) [PMID 32814053]; ZBTB44 (IntAct/BioGRID) [PMID 25416956].